Organism: Mus musculus
Source: miEAA, miRBase Seed family mature

microRNAs (1):
mmu-miR-344i

microRNA set: AGUCAGG
